Cell type: T follicular helper(Tfh) cell, Breast, Triple-negative breast cancer
Species: Homo sapiens
Database: CellMarker 2.0
Cell Ontology: CL:0002038
Papers: Stromal cell diversity associated with immune evasion in human triple-negative breast cancer. The EMBO journal 2020 (PMID 32790115)
Tissue: Breast
Condition: Triple-negative breast cancer

Marker genes (2):
- CD200 (CD200 molecule): experiment (PMID 32790115)
- CXCL13 (C-X-C motif chemokine ligand 13): experiment (PMID 32790115)
